Transcription factor: SMAD1 (SMAD family member 1)
Species: Homo sapiens
Database: ChEA3 tissue library, prostate
Content: genes co-expressed with the factor in samples of this tissue

Co-expressed genes (300):
PCBP2P1, ZNF705EP, RPL13P6, ZNF705A, CTD-2574D22.6, DCP1A, ZNF267, CCDC175, RP11-212P7.1, RPL23AP2, AC010547.9, SPINK13, RP11-756A22.7, SUGT1P1, CD99P1, RP11-23J9.7, RP4-614O4.11, RP11-453E17.3, DMBT1, RP1-37E16.12, IDI2, RP11-195F19.5, RP11-157L3.6, RP11-236F9.2, SMIM2,
TSSK1B, CTD-2285G11.1, RP11-123K3.4, SAA2-SAA4, ABCB1, GS1-259H13.13, CYP2G1P, NUDT7, INHCAP, TRPV2, RP13-33H18.1, RP11-73B2.6, CADM3, HLA-J, TMEM247, LDC1P, AC007228.8, EEF1DP2, MRPL42P4, MRPL35P3, CTD-2313N18.7, UBE2L4, BMS1P12, PARP4P3, RP11-407P15.1,
DEFB109D, ALPI, OR6E1P, AC073135.8, CICP6, PPP1R2P1, RP11-697N18.3, PGBD4P3, CSH2, AC093063.2, PFN1P3, CSH1, RP11-77K12.5, REG3A, XX-FW81066F1.2, RP11-1221G12.2, GLUD1P6, RP11-433C9.3, AC025263.3, UGT2A3, RP11-343C2.7, RP11-15B24.3, ANKFN1, C5orf67, RP5-937E21.8,
CTXN2, RP11-303G3.6, DEFB109B, DEFB131A, OR8T1P, WFIKKN2, RP11-192I24.1, RP11-214K3.25, RP13-210D15.4, RP11-215A19.2, CLDN34, RP11-481L19.3, ENDOU, RP11-403P17.5, SIGLEC22P, RP11-605P22.1, RP11-141C7.2, RP1-172N19.1, LINC00674, BPIFB9P, KLF17P2, CTD-2547E10.6, RP11-586K12.13, AC055876.1, RP11-844P9.2,
AC005779.2, GIMD1, RP11-536C10.20, PGA5, RP11-506K19.1, CCL27, CHIA, GOLGA2P2Y, RP11-145E5.5, PKD1L3, RPSAP41, ZNF512, RP11-382B18.5, RP13-228J13.10, TBC1D26, IGKJ2, RPL23AP51, RP11-23J9.6, RPL23AP53, FAM187B2P, AC108938.5, AC004381.8, RP11-1223D19.1, GPAA1P1, ULK4P1,
RP11-403I13.4, GOLGA8M, VPS11, IL21, MT1A, RP11-727A23.1, ARSLP1, PCBP2, BMS1P21, RP4-809F18.1, KIZ, RAB40AL, AC090774.2, SIGLEC6, FAM238A, RBMY2BP, CDX1, AC023908.1, CSPG4P5, AP002884.2, FAM74A3, BCRP7, YTHDF3, SPTLC1P1, HSFY2,
TCAF2P1, ESRRAP2, ZBTB45P1, AP005242.1, PPP1R2P4, GS1-600G8.4, CLEC20A, RPS21P4, LGALS17A, HNRNPCP2, REP15, IMPA1P1, ANKRD62P1, RP11-402G3.5, RP11-113C12.4, SYNJ2BP-COX16, AC092835.2, SPDYE18, CTD-2649C14.1, GPR79P, RP11-727A23.8, BMS1P7, RPL23AP74, RP11-100G15.10, ENPP7P4,
RP11-98L5.5, RP11-64D22.5, RP11-322E11.6, RP11-81A22.5, OR2A1, ENPP7P7, CELF6, SMURF2P1, TCP10L, RP11-474N8.9, HLA-DRB6, GS1-124K5.8, ANTXRLP1, ENPP7P3, IFITM4P, RP13-210D15.9, TRGV1, IGKJ1, RP11-119D9.4, RP11-262H14.11, RP11-342A23.1, TRGV5, CHST4, CYP4A26P, RP11-508N22.9,
RP11-402G3.3, GS1-114I9.3, UBE2Q2P6, OR7E12P, TRDC, OR9K1P, TSSK2, RP11-55J15.2, BMS1P3, RP11-795F19.5, ADGRG3, RP11-369J21.13, RP11-885B4.2, RP11-193F5.4, GOLGA8O, ZCCHC18, AL365273.1, ANOS2P, FAM91A3P, KCNE5, CSNK1G1, RP11-536C10.12, KRT8P47, CAPN3, NRN1L,
ADGRE1, DASS-23B5.1, IDSP1, PYY2, RP11-404P21.9, ANKRD18CP, OR7E101P, UBE2Q2P11, PTCHD3P1, UPK1A, CR848007.2, RP11-17M15.2, NBDY, MMP12, AC010642.2, RP11-340E6.1, RP11-182J1.14, FAM86KP, RP11-403F21.4, HCG22, SLC22A4, NME2P1, ATXN3L, RP11-392E22.5, CHMP4A,
CTB-161M19.2, HCG27, CCDC33, MIPEPP3, RP11-141C7.5, FAM86FP, ENPP7P1, AC016582.2, RP11-343C2.9, OR5AH1P, KIAA0040, CCDC192, MRPS31P4, ANG, TP53TG3D, PTP4A1P6, RP11-330M2.4, FBP2, ATE1OSP, OR5E1P, RNF186, RP11-346J10.2, OR5BT1P, C3orf85, GCSHP3,
SPINK7, CLEC19A, HMGB3P20, MTTP, RP11-553K23.2, AC093724.2, CTD-2666L21.1, RP11-741G21.1, MALRD1, SRP54-AS1, SEPTIN7P6, MICE, PRSS51, LILRA4, LGALS9DP, MOXD2P, CTD-2104P17.1, DEFB109A, TEX21P, FGF10, CICP4, ACOT6, CTXND1, CLCP1, ULK4P2
